response to copper ion
Homo sapiens, Harmonizome dataset GO Biological Process Annotations

Any process that results in a change in state or activity of a cell or an organism (in terms of movement, secretion, enzyme production, gene expression, etc.) as a result of a copper ion stimulus. (Gene Ontology, GO_0046688)

Link: http://amigo.geneontology.org/amigo/term/GO:0046688
Set type: biological process
Association: gene-biological process associations from curated gene annotations
Measurement: association by literature curation

Genes (18):
AANAT, AOC1, AQP1, AQP2, ATP5F1D, ATP7B, CDK1, ICAM1, IL1A, LOXL2, MT1G, NFKB1, PRNP, S100A13, SNCA, SOD1, SOD3, TK1
